Organism: Homo sapiens
Source: miEAA, miRTarBase mature

microRNAs (2):
- hsa-miR-22-3p
- hsa-miR-335-5p

microRNA set: LGALS9
